craniofacial dysmorphism, skeletal anomalies, and mental retardation syndrome
Drosophila melanogaster, Alliance of Genome Resources disease annotations

A syndrome that is characterized by abnormal development of the brain and structures in the face and torso including facial dysmorphism, intellectual deficit costovertebral abnormalities, and delayed development of speech and movement (motor) skills.

Identifier: DOID:0081072
Synonyms: cerebro-facio-thoracic dysplasia; cerebrofaciothoracic dysplasia; CFSMR; craniofacial dysmorphism, skeletal anomalies, and impaired intellectual development syndrome; Pascual-Castroviejo syndrome; TMCO1 defect syndrome
Parent terms: is a intellectual disability; is a syndrome; is a Multiple Abnormalities
Child terms with annotated genes: craniofacial dysmorphism, skeletal anomalies, and impaired intellectual development syndrome 1 (1); craniofacial dysmorphism, skeletal anomalies, and impaired intellectual development syndrome 2 (1)
Evidence codes: IEA electronic annotation

Associated genes (1):
- CG10470 (uncharacterized protein): implicated via orthology, IEA based on Tmco1 (Mmu)

Further genes annotated to more specific terms (1):
CG12107
